Organism: Homo sapiens
Source: Harmonizome dataset HMDB Metabolites of Enzymes
Set type: metabolite
Association: protein-metabolite associations by manual literature curation
Measurement: association by literature curation

Genes (34):
LIPG, CD36, LIPA, CPT2, DGAT2, MOGAT1, APOA4, CETP, LIPE, MOGAT3, APOB, CPT1A, PNLIP, LIPF, PNPLA3, MGLL, PNLIPRP2, P4HB, DGAT1, CPT1B, MOGAT2, CEL, APOE, APOA1, LIPC,
PLB1, APOC3, PNPLA4, CES1, APOA5, MTTP, LPL, SLC27A1, PNLIPRP1

Set: TG(18:3(6Z,9Z,12Z)/22:2(13Z,16Z)/20:4(5Z,8Z,11Z,14Z))
Link: http://www.hmdb.ca/metabolites/HMDB53128
